Organism: Nakaseomyces glabratus CBS 138
Source: Candida Genome Database phenotype annotations

Genes whose perturbation gives this phenotype (1):
- EPA2 (EPA2): null, haploid, classical genetics PMID:25586543

Phenotype: oxidative stress resistance: normal (hydrogen peroxide)
Parent terms: is a oxidative stress resistance: normal
